Curated Gene Ontology annotations of one organism
Evidence codes: EXP inferred from experiment; ISS sequence or structural similarity

protein serine kinase activity (molecular function, GO:0106310)
- HOG1 (Mitogen-activated protein kinase HOG1): enables, ISS

extracellular region (cellular component, GO:0005576)
- AfpA (Alkaline foam protein A): located in, EXP PMID:17584451
- Hyd3 (Class I hydrophobin 3): located in, ISS
- Hyd5 (Class II hydrophobin 5): located in, ISS

Organism: Fusarium culmorum
